microRNA set: chr1 21360151 21360251
Species: Arabidopsis thaliana
Database: miEAA, miRBase Cluster precursor

microRNAs (2):
ath-MIR5649b, ath-MIR5649a
